# peroxisome fission

Organism: Candida parapsilosis CDC317
Source: Gene Ontology annotations
Aspect: biological process
Evidence codes: IEA electronic annotation

The division of a mature peroxisome within a cell to form two or more separate peroxisome compartments.

Genes annotated directly (1):
- CPAR2_205480 (uncharacterized protein): acts upstream of or within, IEA

Identifier: GO:0016559
Synonyms: peroxisome division; peroxisome proliferation
Parent terms: is a organelle fission; part of peroxisome organization
